# GOCC_CILIARY_BASE

Organism: Homo sapiens
Source: MSigDB 2026.2.Hs, GO cellular component

ciliary base

Members (50):
C11orf97 CEP126 CFAP144 CFAP144P1 CFAP36 CFAP418 CIBAR1 CILK1 CPLANE2 DISC1 DNALI1 DYNC2I1 DYNLT2B DZIP1 ENKD1 FANK1 GLI1 GLI2 GLI3 IFT20 IFT38 IFT52 IFT54 IFT56 IFT57
IFT88 KATNIP KCNF1 KCNJ10 KCNQ1 MAGI2 MOK NEK8 NPHP1 NPHP3 NPHP4 ODAD2 PRKACA PRKACB PRKACG PRKAR1A PRKAR1B PRKAR2A PRKAR2B RAB8A SPACA9 SUFU TTBK2 TULP3 USH1G

Exact source: GO:0097546
